Hyperopia
Homo sapiens, Enrichr library Jensen DISEASES

Set type: genes associated with a disease
Resource: http://diseases.jensenlab.org/

Genes (32):
A8K854 ACOT11 CACNA1F CELSR3 CHN1 CLVS1 CMSS1 CRYAA CYLC1 DDT DSE FPGT-TNNI3K FSCB IFITM2 KIF21A MATK MFRP NBL1 NKD2 NOG NYX OPTN PRICKLE2 ROBO3 SALL4
SBK1 TMEM98 TRARG1 TUBB3 VANGL1 VANGL2 ZNF692
